GOBP_PHOSPHATIDYLINOSITOL_MEDIATED_SIGNALING
Homo sapiens, MSigDB 2026.2.Hs, GO biological process

phosphatidylinositol-mediated signaling

Exact source: GO:0048015

Members (25):
- ASPH (aspartate beta-hydroxylase)
- FGFR1 (fibroblast growth factor receptor 1)
- MTMR14 (myotubularin related protein 14)
- PI4KA (phosphatidylinositol 4-kinase alpha)
- PI4KB (phosphatidylinositol 4-kinase beta)
- PIK3C2A (phosphatidylinositol-4-phosphate 3-kinase catalytic subunit type 2 alpha)
- PIK3C2B (phosphatidylinositol-4-phosphate 3-kinase catalytic subunit type 2 beta)
- PIK3C2G (phosphatidylinositol-4-phosphate 3-kinase catalytic subunit type 2 gamma)
- PIK3C3 (phosphatidylinositol 3-kinase catalytic subunit type 3)
- PIK3CA (phosphatidylinositol-4,5-bisphosphate 3-kinase catalytic subunit alpha)
- PIK3CB (phosphatidylinositol-4,5-bisphosphate 3-kinase catalytic subunit beta)
- PIK3CD (phosphatidylinositol-4,5-bisphosphate 3-kinase catalytic subunit delta)
- PIK3CG (phosphatidylinositol-4,5-bisphosphate 3-kinase catalytic subunit gamma)
- PLCB1 (phospholipase C beta 1)
- PLCB2 (phospholipase C beta 2)
- PLCB3 (phospholipase C beta 3)
- PLCB4 (phospholipase C beta 4)
- PLCE1 (phospholipase C epsilon 1)
- PLCG1 (phospholipase C gamma 1)
- PLCG2 (phospholipase C gamma 2)
- PLCH1 (phospholipase C eta 1)
- PLCH2 (phospholipase C eta 2)
- PLCL1 (phospholipase C like 1 (inactive))
- PLCL2 (phospholipase C like 2)
- RPS6KB1 (ribosomal protein S6 kinase B1)
